Organism: Mus musculus
Source: MSigDB 2026.2.Mm, Mammalian Phenotype Ontology

Members (156):
Lamc2, Itgb6, Pnck, Hspg2, Cdk7, Gtf2ird1, Setd7, Slc5a3, Sall3, Gfi1b, Fgf18, Wiz, C9orf72, Sox14, Cftr, Zim1, Bloc1s6, Clock, Sp7, P2ry14, Tnfrsf1b, Rab38, Pask, Aldoc, Fam167a,
Ttll13, Nipal3, Ache, Cby1, Cpeb2, Tlr4, Napa, Thpo, Trappc2, Npas3, Pfn4, Taar6, Prdm8, Eps8l1, Il13, Plcb2, Trex1, Semg1, Cpa3, Atp7a, Abcg5, Ptgdr, Phpt1, Ndn, Ednra,
Smpd3, Tyk2, Cngb3, Pla2g4a, Fat3, Slco4c1, Ism1, Rmrp, Fbn1, Drd2, Gpsm1, Spata6, Dhcr7, Mpl, Ighmbp2, Hycc1, Egln1, Tgfa, Ltbp4, Atp2b1, Gpr4, Pias1, Hmgn5, Fam219a, Lta,
Kcnj3, Pamr1, Adamts2, Adora1, Kl, Gpank1, Col6a1, Fam221a, Mir34a, Pkdcc, Prkab1, Traj18, Tbxa2r, Barx1, Nadsyn1, Phox2a, Ltbp3, Lpar2, Clca1, Ada, Lamp3, Npsr1, P2rx2, Ndufs4, Muc5b,
Fstl1, Mfap4, Cdh26, Irx1, Edn2, Nos1, Aqp5, Rora, Myh11, Nmral1, Selenon, Fras1, Epo, Sftpa1, Fut8, Tpsg1, Pald1, Pbx3, Apoe, Zscan10, Sftpb, Adamts7, Casp4, Catsper3, Stk10,
Parp12, Ccr4, Wwtr1, Dcaf8, Prx, Dcaf15, Phox2b, Anxa1, Git2, Ap4e1, Klk4, Ces1c, Serpinb9, Marchf8, Sftpc, Tnfrsf1a, Higd1c, Plppr5, Lepr, Crybb3, Cav1, Apbb1ip, Chrnb2, Asb4, Enpp1,
Syt17, Fnip1, Btbd7, Fam120c, Ddi2, Ltn1

Gene list: MP_ABNORMAL_RESPIRATORY_MECHANICS
anomaly in the action of the lungs, diaphragm, ribs and chest wall during respiration
Exact source: MP:0002314
